Transcription factor: FOXA3 (forkhead box A3)
Species: Homo sapiens
Database: ChEA3 tissue library, all tissues
Content: genes co-expressed with the factor in samples of this tissue

Co-expressed genes (300):
ACY3 ERO1A ABHD17AP1 BOP1 MTHFD1L PLGRKT ATP6V1E2 RTCB BCL7B ASIC4 SMIM2 MTO1 PREB GPT SPATA7 TUBGCP3 NCAPH2 MAGEA12 ZNF707 GABRA5 GDF2 KRT18P3 KRT18P26 SLU7 GNGT2
RETSAT SLC41A3 CBS AC090505.5 GPN2 OIP5 SYTL4 KRT18P68 FICD SLC29A2 KRT8P45 CXADRP1 RP11-109P14.8 OTULINL RGR FAM184A P4HB ZNF768 AZIN2 FNDC11 RP11-379K17.5 GALNT14 RP11-39E3.4 KRT18P14 HNF4A
AGT KRT18P23 KRT18P38 FEN1P1 PKMP2 MLXIPL PROC SNAI2 HMGN2P6 PRODH2 KRT18P35 SERPINF2 FGFR4 KRT18P1 JADE2 FABP1 KRT18P10 ZNF35 ASGR2 RP11-927P21.9 ATG13 KCNS3 RP1-179P9.3 AMBP HNRNPA1P19
SEMA4G CMAHP F2 TOMM34 DLX4 MAGEA1 NRBF2P4 RP11-195F19.29 AP1M2 SELENBP1 AKR7A3 FAM181A PCK2 KRT18P11 C2 OTC HAUS6 PRR35 PSMD8P1 ITIH2 SLC39A14 CCDC22 KRT17P1 GBA2 REEP6
PPARG PLD2 ZSCAN20 SERPIND1 APOH AHSG RAB17 TMED3 CIDEB NR1H4 RP11-963H1.1 NR1I2 A1CF SERPINA1 SLC39A5 ABHD17AP3 PUS7 AGR2 AHCYP2 UCN2 GJB1 ASGR1 RBCK1 HINT1P1 ITIH3
VIL1 EPS8L3 TRIM15 ADH1C F7 PLA2G12B ETV4 NRBF2P3 PSMD3 PAH KHK RP11-761B3.1 EPCAM C11orf71 TMEM187 HSPD1P8 TF GALM SLC38A3 POGLUT2 APOM HAUS6P3 EIF5P1 SCARB2 DUSP9
ADH6 SLC46A1 OR51Q1 GMDS HGD CTAGE14P RIOX1 RP11-9L18.2 CTD-2290P7.1 CYP4F12 RP11-114H24.4 HNRNPA1P18 PABPC1L2A IPO7P2 RP11-142L4.3 CPN1 ALB SERPINA11 LRRC14 C5 ASB9 DNAAF2 CCT5P1 CCL15-CCL14 F11
PPP1R26P4 UGT2B10 MST1P2 GPX2 OVOL2 FGL1 PTPRH ANG APOC4-APOC2 KCNIP3 MST1 KCNK5 SELENOP GALE TMCO6 SUCLG2P2 NRBF2P5 GLYCTK C2orf72 ZNF416 VTN HNRNPCP7 C4A UGT2B7 APOB
ABHD17AP4 MTTP TSPAN8 TM4SF5 C8A PBLD DEPTOR RP11-728K20.1 ZBED1 HPN SERPINA7 DAZ1 HSD11B2 AFG1L HINT1P2 CDX1 TAFAZZIN LGALS4 APOC2 MOGAT2 ERBB3 ASL ZPBP STAP2 CPB2
APOA2 KRT18 TFF2 RP11-92C4.4 SERPINA5 IGFBP1 FAM3D CLRN3 SLC5A9 TST RP11-927P21.8 TMEM248 SLC2A2 LLNLR-285B5.1 SERPINA4 CDX2 FTCD CFB TMEM37 FGB KRT18P16 MAT1A LSR ISX APBB3
RBM19 CGN EPB41L4B FMO5 C8B CREB3L3 ENTPD5 PRR15L ARSL AMPD2 GPR160 CARHSP1 CEACAM1 ANGPTL3 GPA33 TMEM82 GPC3 ENTPD8 SLCO1B1 DNAAF5 NRBF2 POR RP4-764D2.1 CYP2S1 RP11-903H12.5
SLC25A10 APOC1 TKFC CES2 NME2P1 ZNF101 PRAP1 HNRNPCP2 INAVA IL17RB SLC17A4 RP11-567G24.1 ARL4AP1 NR0B2 RP11-396M11.1 SMLR1 ORM2 F5 CLDN7 UGT2A3 DTD2 ZNF511-PRAP1 ARHGEF16 CLDN23 GHSR
